Organism: Homo sapiens
Source: ChEA3 tissue library, pancreas
Content: genes co-expressed with the factor in samples of this tissue

Co-expressed genes (300):
KMT5C, KMT2B, INTS11, BICRA, MED25, PTOV1, LZTS2, PIDD1, ZNF579, CC2D1A, PNKP, MAP2K7, FAAP100, PROSER3, CAPN10, CIAO3, TBC1D17, STK25, PACS2, C1orf159, PIGQ, RFNG, STK11, SELENOO, ZNF205,
FASTK, BRAT1, SLC25A29, RAB40C, RHOT2, DHX34, UBALD1, MIER2, DENND6B, DOCK6, TMEM259, SIGIRR, SNRNP70, BTBD2, PCED1A, HDAC10, PRR12, ZFTRAF1, RABEP2, MZF1, SPPL2B, LRSAM1, KIFC2, DGKQ, MTA1,
MIB2, DUS1L, TAFAZZIN, APBA3, LIME1, THBS3, SHARPIN, DDX51, CLASRP, RABL6, GLI4, TMC4, CROCC, IDUA, DCAF15, PPP1R12C, OGFR, SIX5, GATD1, TSEN54, ANAPC2, SPSB3, IRF3, CACNB3, ATG4B,
ARFGAP1, SH2B1, KLHL17, RFX1, HGS, CNKSR1, ARHGEF16, CCDC142, ABCC10, PICK1, EML3, REXO1, ZNF316, SIRT7, POLRMT, ZMIZ2, SF3A2, BRF1, TRABD, PLEKHH3, ANKS3, FZR1, ZGPAT, SPATA20, CTDSP1,
CCDC57, ZDHHC8, DMWD, ADAT3, AGAP3, UCKL1, FAM193B, MROH1, CSNK1G2, LMTK3, WASHC1, RTKN, GSDMD, MRI1, MUM1, HEXD, ZBTB48, PFKL, GGA1, PABPN1, NELFA, TEPSIN, AC093838.4, INPP5E, CYBC1,
E4F1, ZBTB7A, PRKD2, ARHGAP33, ZNF513, CRTC1, SLC12A9, ABHD17A, ZNF692, SCAMP4, SLC75A1, TMUB1, PLXNB1, ANKRD11, PPP1R16A, COQ8B, ANKRD13D, MBD3, ADCK5, ELMO3, EME2, DENND4B, RP11-274B21.3, DNASE1, ACBD4,
RDH13, VPS9D1, EPN1, SLC8B1, NCKAP5L, LRRC14, MIIP, CEP131, INO80B, MAP3K11, PI4KAP2, TOP3B, VPS28, ZACN, LPIN3, EPS8L2, PGAP6, LMF2, WDR90, ACAP3, NPEPL1, WASH3P, SCRN2, CTBP1, D2HGDH,
ZNF276, TMEM198B, EGLN2, RASSF7, SYMPK, ENGASE, ADAMTS13, CDK18, KAT2A, ZNF707, MAN2C1, TSNARE1, WASH2P, TUBGCP6, MIGA2, TRMT2A, PRKRIP1, PHYKPL, DOT1L, TSC2, PLXNA3, LCAT, TRMT1, POLM, RHBDF2,
SIN3B, TBC1D10B, FBXL6, IFT140, ZNF784, WASH6P, CCDC9, RGS12, SLC27A1, CAPN15, MNT, SH3GLB2, ABCD4, ALDH16A1, CARD10, TEAD3, CDK10, WDR24, LLGL2, RABL2A, FCHSD1, FAM157A, CYTH2, DMPK, WASH7P,
SH2D3A, WBP1, TRIM11, PRR5, RECQL5, PPIL2, AHSA2P, MAPK8IP3, DGAT1, FHIP2B, ZNF500, TMEM44, CENPT, ATAD3B, SNAPC4, GRAMD1A, LZTR1, LMBR1L, ZNF865, ZNF517, LMF1, TMEM86B, INPPL1, ANO8, EXD3,
FAM3A, ARRDC1, PNPLA2, STK11IP, STAP2, ABCA7, HSF1, SLC26A6, SCRIB, RP11-206L10.2, TECPR1, MED15, YJU2B, CICP14, SGSM3, RABL2B, ATG16L2, MST1P2, AKAP17A, FBRSL1, UNKL, PLEKHN1, RHPN1, FBXO46, FLYWCH1,
IL17RC, MYL5, NAA60, RNF126, MXD4, GET4, NEIL1, PRSS22, ZC3H3, KDM4B, PHKG2, CHKB, TRADD, CDK5RAP3, CACTIN, TMC6, ZNF785, EHMT1, CCNL2, TCIRG1, MAU2, RGL2, MGRN1, CLCN7, TRPV1

Transcription factor: ZNF444 (zinc finger protein 444)
